double-stranded DNA 3'-5' DNA exonuclease activity
Danio rerio, Gene Ontology annotations

Catalysis of the sequential cleavage of mononucleotides from a free 3' terminus of a double-stranded DNA molecule.

Identifier: GO:0008311
Synonyms: double-stranded DNA 3'-5' exodeoxyribonuclease activity
Parent terms: is a 3'-5'-DNA exonuclease activity; is a double-stranded DNA exodeoxyribonuclease activity
Aspect: molecular function
Evidence codes: IBA biological aspect of ancestor; IEA electronic annotation; ISS sequence or structural similarity

Genes annotated directly (4):
- plex9.2 (PML-like exon 9.2): enables, IEA
- apex1 (apurinic/apyrimidinic endodeoxyribonuclease 1): enables, IEA; ISS; IBA
- rad9a (RAD9 checkpoint clamp component A): enables, IEA
- rad9b (RAD9 checkpoint clamp component B): enables, IEA
